Organism: Homo sapiens
Source: Enrichr library DisGeNET
Set type: genes associated with a disease
Resource: https://www.disgenet.org

Genes (22):
- MGAT2 (alpha-1,6-mannosyl-glycoprotein 2-beta-N-acetylglucosaminyltransferase)
- RAD21 (RAD21 cohesin complex component)
- ZIC3 (Zic family zinc finger 3)
- HOXA13 (homeobox A13)
- SMC3 (structural maintenance of chromosomes 3)
- KMT2A (lysine methyltransferase 2A)
- NIPBL (NIPBL cohesin loading factor)
- DHCR7 (7-dehydrocholesterol reductase)
- FLNA (filamin A)
- EIF4A3 (eukaryotic translation initiation factor 4A3)
- PTRH2 (peptidyl-tRNA hydrolase 2)
- TFAP2A (transcription factor AP-2 alpha)
- B3GLCT (beta 3-glucosyltransferase)
- ESCO2 (establishment of sister chromatid cohesion N-acetyltransferase 2)
- SIN3A (SIN3 transcription regulator family member A)
- SETD5 (SET domain containing 5)
- SMC1A (structural maintenance of chromosomes 1A)
- SLC26A2 (solute carrier family 26 member 2)
- FANCB (FA complementation group B)
- UBA1 (ubiquitin like modifier activating enzyme 1)
- NOG (noggin)
- HDAC8 (histone deacetylase 8)

Set: Proximal placement of thumb
